TAX1BP3 (Tax1 binding protein 3)
Homo sapiens, RegNetwork

Targets (5):
TCEA2, RTKN, GLS2, GLS, CTNNB1
